Phenotype: abnormal epigenetic regulation of gene expression
Species: Mus musculus
Database: Mouse Genome Informatics, Mammalian Phenotype annotations of single-gene genotypes
Description: any anomaly in the process that modulates the frequency, rate or extent of gene expression, in which the process is mitotically or meiotically heritable, or is stably self-propagated in the cytoplasm of a resting cell, and does not entail a change in DNA sequence
Identifier: MP:0012167
Parent terms: is a abnormal cell physiology
Child terms with annotated genes: abnormal imprinting (18); abnormal DNA methylation (54); abnormal dosage compensation (7)

Genes whose perturbation gives this phenotype (12):
- a (nonagouti): A<vy>/a PMID:17101998; A<vy>/a PMID:12601169
- Bap1 (Brca1 associated protein 1): Bap1<em1Test>/Bap1<+> PMID:24928783
- Cbfa2t2 (CBFA2/RUNX1 translocation partner 2): Cbfa2t2<em1Dare>/Cbfa2t2<em1Dare> PMID:27281218
- Chd7 (chromodomain helicase DNA binding protein 7): Chd7<tm2a(EUCOMM)Wtsi>/Chd7<tm2a(EUCOMM)Wtsi> PMID:24293546
- Ehmt1 (euchromatic histone methyltransferase 1): Ehmt1<tm1Bzhu>/Ehmt1<tm1Bzhu> PMID:25637356
- Gatad2b (GATA zinc finger domain containing 2B): Gatad2b<tm1a(EUCOMM)Hmgu>/Gatad2b<+> PMID:38238293
- Hand2os1 (Hand2, opposite strand 1): Hand2os1<em1Eno>/Hand2os1<em1Eno> PMID:27783597
- Hmces (5-hydroxymethylcytosine (hmC) binding, ES cell specific): Hmces<em1Dfel>/Hmces<em1Dfel> PMID:29020633; Hmces<em2Dfel>/Hmces<em2Dfel> PMID:29020633
- Kansl3 (KAT8 regulatory NSL complex subunit 3): Kansl3<em1(IMPC)J>/Kansl3<em1(IMPC)J> PMID:38769918
- Mad2l2 (MAD2 mitotic arrest deficient-like 2): Mad2l2<tm1.1Mpz>/Mad2l2<tm1.1Mpz> PMID:24009519
- Mcrip1 (MAPK regulated corepressor interacting protein 1): Mcrip1<tm1(KOMP)Vlcg>/Mcrip1<tm1(KOMP)Vlcg> PMID:31240265
- Zbtb16 (zinc finger and BTB domain containing 16): Zbtb16<tm1Geno>/Zbtb16<tm1Geno> PMID:23727884

Further genes annotated to more specific terms (62):
- Airn (antisense Igf2r RNA)
- Asz1 (ankyrin repeat, SAM and basic leucine zipper domain containing 1)
- Cul4b (cullin 4B)
- Dhfr (dihydrofolate reductase)
- Dnmt1 (DNA methyltransferase 1)
- Dnmt3a (DNA methyltransferase 3A)
- Dnmt3b (DNA methyltransferase 3B)
- Dnmt3c (DNA methyltransferase 3C)
- Dnmt3l (DNA methyltransferase 3-like)
- Dppa3 (developmental pluripotency-associated 3)
- Ehmt2 (euchromatic histone lysine N-methyltransferase 2)
- Epm2a (epilepsy, progressive myoclonic epilepsy, type 2 gene alpha)
- Fanci (Fanconi anemia, complementation group I)
- Ftx (Ftx transcript, Xist regulator, non-protein coding)
- Gcm2 (glial cells missing homolog 2)
- Gnas (GNAS complex locus)
- Gnasas1 (GNAS antisense RNA 1)
- Gpat2 (glycerol-3-phosphate acyltransferase 2, mitochondrial)
- H19 (H19, imprinted maternally expressed transcript)
- Igf2 (insulin-like growth factor 2)
- Kcnq1ot1 (KCNQ1 overlapping transcript 1)
- Kmt2b (lysine (K)-specific methyltransferase 2B)
- Mael (maelstrom spermatogenic transposon silencer)
- Mbd4 (methyl-CpG binding domain protein 4)
- Mdga2 (MAM domain containing glycosylphosphatidylinositol anchor 2)
- Mecp2 (methyl CpG binding protein 2)
- Meg3 (maternally expressed 3)
- Mettl14 (methyltransferase 14, N6-adenosine-methyltransferase subunit)
- Mettl23 (methyltransferase like 23)
- Mettl9 (methyltransferase like 9)
- Minute (minute imprinted gene in the Igf2 region)
- Mis18a (MIS18 kinetochore protein A)
- Mov10l1 (Mov10 like RISC complex RNA helicase 1)
- Peg3 (paternally expressed 3)
- Piwil2 (piwi-like RNA-mediated gene silencing 2)
- Pld6 (phospholipase D family member 6)
- Pnldc1 (poly(A)-specific ribonuclease (PARN)-like domain containing 1)
- Pramel15 (PRAME like 15)
- Prdm9 (PR domain containing 9)
- Rasgrf1 (RAS protein-specific guanine nucleotide-releasing factor 1)
- Rlim (ring finger protein, LIM domain interacting)
- Rnf4 (ring finger protein 4)
- Setd1a (SET domain containing 1A)
- Setd3 (SET domain containing 3)
- Smchd1 (SMC hinge domain containing 1)
- Snrpn (small nuclear ribonucleoprotein N)
- Sp3 (trans-acting transcription factor 3)
- Spocd1 (SPOC domain containing 1)
- Stpg4 (sperm tail PG rich repeat containing 4)
- Tdg (thymine DNA glycosylase)
- Tdrd9 (tudor domain containing 9)
- Tdrkh (tudor and KH domain containing protein)
- Tsix (X (inactive)-specific transcript, opposite strand)
- Uhrf1 (ubiquitin-like, containing PHD and RING finger domains, 1)
- Uhrf2 (ubiquitin-like, containing PHD and RING finger domains 2)
- Usp29 (ubiquitin specific peptidase 29)
- Xist (inactive X specific transcripts)
- Zdbf2 (zinc finger, DBF-type containing 2)
- Zfp296 (zinc finger protein 296)
- Zfp36l3 (zinc finger protein 36, C3H type-like 3)
- Zfp42 (zinc finger protein 42)
- Zfp57 (zinc finger protein 57)
